Organism: Homo sapiens
Source: DSigDB
Evidence: approved drug, PubChem bioassay activity

Targets (14):
- CYP2C9 (cytochrome P450 family 2 subfamily C member 9)
- ADORA1 (adenosine A1 receptor): Ki 44.0 uM; Ki 44.9 uM; Kd 45.0 uM; Ki 49.0 uM
- ADCY1 (adenylate cyclase 1)
- ADORA3 (adenosine A3 receptor): Ki 13.3 uM
- AR (androgen receptor): Potency 49.1509 uM
- ACHE (acetylcholinesterase (Yt blood group)): IC50 7.25 uM
- CYP2D6 (cytochrome P450 family 2 subfamily D member 6 (gene/pseudogene))
- ADORA2B (adenosine A2b receptor): Ki 10.4 uM; Ki 20.5 uM; Ki 33.8 uM
- ADORA2A (adenosine A2a receptor): Ki 2.48 uM; Ki 5.01187 uM; Ki 9.56 uM; Ki 18.1 uM
- CYP1A2 (cytochrome P450 family 1 subfamily A member 2)
- NFE2L2 (NFE2 like bZIP transcription factor 2): Ratio Potency (uM) 8.09465 uM
- KCNH2 (potassium voltage-gated channel subfamily H member 2): IC50 4.89779 uM
- CYP3A4 (cytochrome P450 family 3 subfamily A member 4)
- CYP2C19 (cytochrome P450 family 2 subfamily C member 19)

Compound: caffeine
